Organism: Xenopus tropicalis
Source: Gene Ontology annotations
Aspect: biological process
Evidence codes: IBA biological aspect of ancestor

Genes annotated directly (1):
- ifitm5 (interferon induced transmembrane protein 5): involved in, IBA

Further genes annotated to more specific terms (4):
bmpr1b ctdspl2 sox9 tsku

GO term: bone morphogenesis
The process in which bones are generated and organized.
Identifier: GO:0060349
Parent terms: is a animal organ morphogenesis; part of skeletal system morphogenesis; part of bone development
Child terms with annotated genes: endochondral bone morphogenesis (4)
